GOBP_RESPONSE_TO_CAFFEINE
Mus musculus, MSigDB 2026.2.Mm, GO biological process

response to caffeine

Exact source: GO:0031000

Members (20):
Adora2a, Cacna1s, Cad, Casq2, Fkbp1a, Gnal, Gstm7, Hdac1, Irs1, Prkaa1, Prkaa2, Prss2, Ryr1, Ryr2, Ryr3, Selenon, Slc8a1, Tmem38a, Tmem38b, Trpa1
